infantile-onset myofibrillar myopathy 12 with cardiomyopathy
Mus musculus, Alliance of Genome Resources disease annotations

A myofibrillar myopathy that is characterized by tremor or clonus at birth, followed by onset of rapidly progressive generalized muscle weakness and dilated cardiomyopathy and cardiac failure and that has material basis in homozygous or compound heterozygous mutation in the MYL2 gene on chromosome 12q23.

Identifier: DOID:0051044
Synonyms: MFM12; Myofibrillar Myopathy 12
Parent terms: is a autosomal recessive disease; is a myofibrillar myopathy
Evidence codes: IEA electronic annotation

Associated genes (1):
- Myl2 (myosin, light polypeptide 2, regulatory, cardiac, slow): implicated via orthology, IEA based on MYL2 (Hsa)
